6-phosphofructo-2-kinase/fructose-2,6-biphosphatase complex
Sus scrofa, Gene Ontology annotations

A homodimeric, bifunctional enzyme complex which catalyzes the synthesis and degradation of fructose 2,6-bisphosphate, and is required for both glycolysis and gluconeogenesis.

Identifier: GO:0043540
Parent terms: is a transferase complex, transferring phosphorus-containing groups; part of cytosol
Aspect: cellular component
Evidence codes: IEA electronic annotation

Genes annotated directly (2):
- PFKFB1 (6-phosphofructo-2-kinase/fructose-2,6-biphosphatase 1): part of, IEA
- PFKFB2 (6-phosphofructo-2-kinase/fructose-2,6-biphosphatase 2): part of, IEA
